Organism: Caenorhabditis elegans
Source: Alliance of Genome Resources disease annotations
Evidence codes: IEA electronic annotation

Associated genes (1):
- mbk-1 (Dual specificity tyrosine-phosphorylation-regulated kinase mbk-1): implicated via orthology, IEA based on DYRK1A (Hsa), Dyrk1a (Mmu)

Disease: autosomal dominant intellectual developmental disorder 7
An autosomal dominant intellectual developmental disorder that is characterized by intellectual disability including impaired speech development, autism spectrum disorder including anxious and/or stereotypic behavior problems, and microcephaly and that has material basis in an autosomal dominant mutation of the DYRK1A gene on chromosome 21q22.13.
Identifier: DOID:0070037
Synonyms: autosomal dominant mental retardation 7; autosomal dominant non-syndromic intellectual disability 7; DYRK1A-RELATED CONDITION; DYRK1A-RELATED DISORDER; DYRK1A-RELATED INTELLECTUAL DISABILITY SYNDROME; DYRK1A syndrome
Parent terms: is a autosomal dominant intellectual developmental disorder
